# resistance to chemicals: increased (promethazine)

Organism: Saccharomyces cerevisiae S288C
Source: Saccharomyces Genome Database phenotype annotations

Genes whose perturbation gives this phenotype (7):
- PGD1 (Pgd1p): null, classical genetics, increased tolerance to treatment with promethazine at 195 μM, the MIC99 in liquid media PMID:28087837
- RGT1 (Rgt1p): null, classical genetics, increased tolerance to treatment with promethazine at 195 μM, the MIC99 in liquid media PMID:28087837
- FPR4 (peptidylprolyl isomerase FPR4): null, classical genetics, increased tolerance to treatment with promethazine at 195 μM, the MIC99 in liquid media PMID:28087837
- HOS2 (histone deacetylase HOS2): null, classical genetics, increased tolerance to treatment with promethazine at 195 μM, the MIC99 in liquid media PMID:28087837
- RPD3 (histone deacetylase RPD3): null, classical genetics, increased tolerance to treatment with promethazine at 195 μM, the MIC99 in liquid media PMID:28087837
- PUT3 (Put3p): null, classical genetics, increased tolerance to treatment with promethazine at 195 μM, the MIC99 in liquid media PMID:28087837
- MSA1 (Msa1p): null, classical genetics, increased tolerance to treatment with promethazine at 195 μM, the MIC99 in liquid media PMID:28087837

Parent terms: is a resistance to chemicals: increased
